Subacute sclerosing panencephalitis
Homo sapiens, Enrichr library Jensen DISEASES

Set type: genes associated with a disease
Resource: http://diseases.jensenlab.org/

Genes (9):
CCL16, CD40LG, CD46, IFNA1, MBP, MX1, MYOM2, SLAMF1, UFSP1
